regulation of chylomicron remodeling
Macaca mulatta, Gene Ontology annotations

Any process that modulates the rate, frequency, or extent of chylomicron remodeling. Chylomicron remodeling is the acquisition, loss or modification of a protein or lipid within a chylomicron, including the hydrolysis of triglyceride by lipoprotein lipase and the subsequent loss of free fatty acid.

Identifier: GO:0090318
Synonyms: regulation of chylomicron remodelling
Parent terms: is a regulation of cellular component organization; is a regulation of multicellular organismal process
Regulates: regulates chylomicron remodeling
Aspect: biological process
Evidence codes: IEA electronic annotation

Genes annotated directly (2):
- ANGPTL3 (angiopoietin like 3): involved in, IEA
- ANGPTL4 (angiopoietin like 4): involved in, IEA
